Organism: Homo sapiens
Source: Harmonizome dataset PFOCR Pathway Figure Associations 2024
Set type: pathway
Association: protein-pathway associations extracted from figures in published literature
Measurement: association by literature curation

Genes (7):
- CCL19 (C-C motif chemokine ligand 19)
- CCL21 (C-C motif chemokine ligand 21)
- CCR7 (C-C motif chemokine receptor 7)
- CD28 (CD28 molecule)
- CD80 (CD80 molecule)
- CD86 (CD86 molecule)
- VEGFC (vascular endothelial growth factor C)

Gene list: PMC10796102__F4
Binding of CCL19/CCL21 to CCR7 activated signaling pathways in tumor cells, including PI3/Akt, MAPK/ERK and Jak/STAT, which enhanced the expression of VEGF-C and thus promoted lymphangiogenesis (Pathway Figure Optical Character Recognition, )
Study: PMC10796102
Link: https://pfocr.wikipathways.org/figures/PMC10796102__F4.html
